Gene set: BTK
Species: Homo sapiens
Database: Enrichr library KEA 2015
Set type: substrates of a kinase
Resource: http://amp.pharm.mssm.edu/Enrichr

Genes (17):
EMB, TIRAP, STAT5A, IKZF1, TEC, CD19, BMX, DOK2, BTK, DAPP1, BCAR1, PXN, GTF2I, PLCG2, EFS, ITK, WAS
